# protein processing

Organism: Drosophila melanogaster
Source: Gene Ontology annotations
Aspect: biological process
Evidence codes: IBA biological aspect of ancestor; IDA direct assay; IEA electronic annotation; IGI genetic interaction; IMP mutant phenotype; ISS sequence or structural similarity; NAS non-traceable author statement

Any protein maturation process achieved by the cleavage of a peptide bond or bonds within a protein. Protein maturation is the process leading to the attainment of the full functional capacity of a protein.

Genes annotated directly (22):
- rho (rhomboid): involved in, IDA PMID:11672524; IGI with spi PMID:11672525; IDA PMID:11782411; IDA PMID:12169630; 6 more
- CG7791 (uncharacterized protein): involved in, NAS PMID:12191769
- ru (roughoid): involved in, IDA PMID:12169630; IDA PMID:17304216; IDA PMID:18369317; IMP PMID:20957186
- rho-7 (rhomboid-7): involved in, IMP PMID:19048081; IBA
- CG46339 (uncharacterized protein): involved in, IMP PMID:26440886
- ndl (nudel): involved in, IMP PMID:28179368
- tok (tolkin): involved in, IDA PMID:17119021; IBA; IEA
- stet (stem cell tumor): involved in, IDA PMID:11782411; IDA PMID:12169630
- CG11110 (uncharacterized protein): involved in, NAS PMID:12191769
- Tasp1 (Taspase 1): involved in, IDA PMID:17698583; IMP PMID:17698583
- CG33108 (uncharacterized protein): involved in, ISS
- CG9240 (uncharacterized protein): involved in, NAS PMID:12191769
- tld (tolloid): involved in, IDA PMID:17119021; IBA; IEA
- UQCR-C1 (Ubiquinol-cytochrome c reductase core protein 1): involved in, NAS PMID:12191769; ISS
- Spp (Signal peptide peptidase): involved in, IDA PMID:17517891
- Semp1 (Seminal metalloprotease-1): involved in, IMP PMID:24514904
- CG8728 (uncharacterized protein): involved in, NAS PMID:12191769; ISS
- Mmp2 (Matrix metalloproteinase 2): involved in, IMP PMID:26658841
- pen-2 (presenilin enhancer): involved in, IGI with UniProtKB:Q9NZ42 (has input Psn) PMID:12660785
- rho-4 (rhomboid-4): involved in, IDA PMID:12169630; IDA PMID:25970241
- Dredd (Death related ced-3/Nedd2-like caspase): involved in, IDA PMID:19497884
- SppL (Signal peptide peptidase-like): involved in, IDA PMID:17517891

Genes annotated directly: involved in, IBA (20):
Np, Atg4b, CG1299, CG32755, svr, CG8172, CG6048, Nep5, Fur2, CG4678, Sb, Nep2, Atg4a, CG8170, Corin, CG13744, Nep3, flz, CG6462, Nep4

Genes annotated directly: involved in, IEA (22):
- CG17477 (uncharacterized protein)
- CG31269 (uncharacterized protein)
- CG5246 (uncharacterized protein)
- snk (snake)
- CG31266 (uncharacterized protein)
- iotaTry (iotaTrypsin)
- etaTry (etaTrypsin)
- Ser12 (Serine protease 12)
- CG5255 (uncharacterized protein)
- CG17475 (uncharacterized protein)
- CG17239 (uncharacterized protein)
- CG12951 (uncharacterized protein)
- spirit (Serine Protease Immune Response Integrator)
- CG32808 (uncharacterized protein)
- Ser8 (Ser8)
- CG11670 (uncharacterized protein)
- CG31267 (uncharacterized protein)
- CG4053 (uncharacterized protein)
- kappaTry (kappaTry)
- zetaTry (zetaTrypsin)
- CG31265 (uncharacterized protein)
- CG16749 (uncharacterized protein)

Genes annotated directly: involved in, IEA; IBA (4):
CG3589, Nct, Psn, aph-1

Shown not to apply (2):
- Nepl16 (Neprilysin-like 16): involved in, IBA
- Nepl9 (Neprilysin-like 9): involved in, IBA

Further genes annotated to more specific terms (30):
- CG3328 (uncharacterized protein)
- CG5131 (uncharacterized protein)
- disp (dispatched)
- Sras (severas)
- Sems (Seminase)
- Afg3l2 (AFG3 like matrix AAA peptidase subunit 2)
- CG40160 (uncharacterized protein)
- CalpA (Calpain-A)
- CG8773 (uncharacterized protein)
- CG8774 (uncharacterized protein)
- S (Star)
- ste24b (ste24b prenyl protease type I)
- Dronc (Death regulator Nedd2-like caspase)
- ste24a (prenyl protease type I)
- CG5390 (uncharacterized protein)
- CtsK1 (Cathepsin K1)
- por (porcupine)
- ste24c (ste24c prenyl protease type I)
- CG7573 (uncharacterized protein)
- CalpB (Calpain-B)
- CG32473 (uncharacterized protein)
- Fur1 (Furin 1)
- Pisd (Phosphatidylserine decarboxylase)
- rasp (rasp)
- hh (hedgehog)
- Ance (Angiotensin converting enzyme)
- gd (gastrulation-defective)
- Spg7 (Paraplegin)
- amon (amontillado)
- YME1L (YME1 like ATPase)

Identifier: GO:0016485
Synonyms: protein maturation by peptide bond cleavage; protein maturation by peptide bond hydrolysis
Parent terms: is a proteolysis; is a protein maturation
Child terms with annotated genes: protein autoprocessing (7); protein splicing (1); zymogen activation (8); mitochondrial protein processing (4); CAAX-box protein processing (5); signaling receptor ligand precursor processing (16)
